Organism: Xenopus tropicalis
Source: Alliance of Genome Resources disease annotations
Evidence codes: IEA electronic annotation

Associated genes (1):
- rac2 (Rac family small GTPase 2): implicated via orthology, IEA based on RAC2 (Hsa), Rac2 (Mmu)

Disease: immunodeficiency 73b with defective neutrophil chemotaxis and lymphopenia
A combined immunodeficiency characterized by onset of recurrent infections in infancy or early childhood and variable immune system abnormalities including B- and T-cell lymphopenia, decreased immunoglobulin subsets, decreased TCR excision circles and dysfunctional T cells, decreased NK cells, neutropenia, and impaired neutrophil chemotaxis that has material basis in heterozygous gain-of-function mutation in the RAC2 gene on chromosome 22q13.1.
Identifier: DOID:0112061
Synonyms: IMD73B; Immunodeficiency 73B
Parent terms: is a autosomal dominant disease; is a combined immunodeficiency
